# invasive aspergillosis

Organism: Saccharomyces cerevisiae S288C
Source: Alliance of Genome Resources disease annotations
Evidence codes: IEA electronic annotation

An aspergillosis that is a serious fungal infection of the lung with pneumonia caused by Aspergillus, which spreads to other parts of the body through bloodstream in patients with acute leukemia and recipients of tissue transplants. Clinical symptoms include pulmonary nodules and hemorrhage.

Associated genes (1):
- CTS2 (putative chitinase): marker via orthology, IEA based on Chia (Rno) | implicated via orthology, IEA based on Chit1 (Rno)

Identifier: DOID:0050073
Synonyms: Allergic Bronchopulmonary Mycoses; Allergic Bronchopulmonary Mycosis; Aspergilloses, Lung; Bronchopulmonary Aspergillose; Bronchopulmonary Aspergilloses; Bronchopulmonary Aspergillosis
Parent terms: is a aspergillosis; is a Invasive Fungal Infections
